Organism: Homo sapiens
Source: Harmonizome dataset DisGeNET Gene-Disease Associations
Set type: disease
Association: gene-disease associations curated from genetic association studies
Measurement: genetic association by data aggregation from genome-wide association and other genetic association studies

Genes (37):
- ACADM (acyl-CoA dehydrogenase medium chain)
- AMFR (autocrine motility factor receptor)
- APOE (apolipoprotein E)
- BGLAP (bone gamma-carboxyglutamate protein)
- CEACAM1 (CEA cell adhesion molecule 1)
- CEL (carboxyl ester lipase)
- CFTR (CF transmembrane conductance regulator)
- DNAJB6 (DnaJ heat shock protein family (Hsp40) member B6)
- GKN2 (gastrokine 2)
- GLA (galactosidase alpha)
- HDAC9 (histone deacetylase 9)
- HNF4A (hepatocyte nuclear factor 4 alpha)
- HSF2 (heat shock transcription factor 2)
- HSP90AA1 (heat shock protein 90 alpha family class A member 1)
- HSPA4 (heat shock protein family A (Hsp70) member 4)
- HSPA6 (heat shock protein family A (Hsp70) member 6)
- HSPB8 (heat shock protein family B (small) member 8)
- HTT (huntingtin)
- IAPP (islet amyloid polypeptide)
- IL1B (interleukin 1 beta)
- MAPT (microtubule associated protein tau)
- MYOC (myocilin)
- NLRP3 (NLR family pyrin domain containing 3)
- PAH (phenylalanine hydroxylase)
- PMP22 (peripheral myelin protein 22)
- PRKAA1 (protein kinase AMP-activated catalytic subunit alpha 1)
- PRKAA2 (protein kinase AMP-activated catalytic subunit alpha 2)
- PRKAB1 (protein kinase AMP-activated non-catalytic subunit beta 1)
- PRNP (prion protein (Kanno blood group))
- PRPF6 (pre-mRNA processing factor 6)
- RHO (rhodopsin)
- SERPINA1 (serpin family A member 1)
- SLC25A4 (solute carrier family 25 member 4)
- SNCA (synuclein alpha)
- SOD1 (superoxide dismutase 1)
- TPI1 (triosephosphate isomerase 1)
- TTR (transthyretin)

Set: Protein Misfolding Disorders
Link: https://www.disgenet.org/browser/0/1/0/C2718001
